Set: glucose transmembrane transporter activity (GO:0005355)
Species: Saccharomyces cerevisiae
Database: YeastEnrichr library GO Molecular Function 2018
Set type: genes annotated to a Gene Ontology molecular function

Genes (29):
- HXT5 (hexose transporter HXT5)
- HXT6 (hexose transporter HXT6)
- HXT10 (hexose transporter HXT10)
- HXT2 (hexose transporter HXT2)
- HXT16 (hexose transporter HXT16)
- HXT4 (hexose transporter HXT4)
- HXT9 (hexose transporter HXT9)
- HXT14 (Hxt14p)
- HXT1 (hexose transporter HXT1)
- HXT17 (hexose transporter HXT17)
- HXT15 (hexose transporter HXT15)
- HXT3 (hexose transporter HXT3)
- HXT8 (hexose transporter HXT8)
- YDL199C (uncharacterized protein)
- GAL2 (galactose permease GAL2)
- MAL11 (alpha-glucoside permease)
- CIN10 (Cin10p)
- ITR2 (myo-inositol transporter ITR2)
- HXT13 (hexose transporter HXT13)
- SNF3 (glucose sensor)
- YFL040W (uncharacterized protein)
- HXT11 (hexose transporter HXT11)
- MPH3 (alpha-glucoside permease)
- HXT7 (hexose transporter HXT7)
- MPH2 (alpha-glucoside permease)
- MAL31 (maltose permease)
- RGT2 (glucose sensor)
- STL1 (glucose-inactivated glycerol proton symporter STL1)
- ITR1 (myo-inositol transporter ITR1)
